# Bioactive peptide-induced signaling pathway

Organism: Homo sapiens
Source: Enrichr library BioPlanet 2019
Set type: genes taking part in a curated pathway
Resource: https://tripod.nih.gov/bioplanet/

Genes (41):
AGT, AGTR2, CALM1, CALM2, CALM3, CAMK2A, CAMK2B, CAMK2D, CAMK2G, CDK5, F2, FYN, GNA11, GNAI1, GNB1, GNGT1, GRB2, HRAS, JAK2, KNG1, MAP2K1, MAP2K2, MAPK1, MAPK14, MAPK3,
MAPK8, MAPT, MYLK, PIK3CA, PIK3R1, PLCG1, PRKCA, PRKCB, PTK2B, RAF1, SHC1, SOS1, STAT1, STAT3, STAT5A, STAT5B
